ion channel regulator activity
Danio rerio, Gene Ontology annotations

Modulates the activity of a channel via direct interaction with it. A channel catalyzes energy-independent facilitated diffusion, mediated by passage of a solute through a transmembrane aqueous pore or channel.

Identifier: GO:0099106
Parent terms: is a channel regulator activity
Child terms with annotated genes: calcium channel regulator activity (16); ion channel inhibitor activity (6); potassium channel regulator activity (27); sodium channel regulator activity (12); chloride channel regulator activity (1)
Aspect: molecular function
Evidence codes: IBA biological aspect of ancestor; IEA electronic annotation

Genes annotated directly (1):
- unc93a (unc-93 homolog A): enables, IBA

Genes annotated directly: enables, IEA (6):
- fxyd11 (FXYD domain containing ion transport regulator 11)
- fxyd2 (FXYD domain containing ion transport regulator 2)
- fxyd3 (FXYD domain containing ion transport regulator 3)
- fxyd5 (FXYD domain containing ion transport regulator 5)
- fxyd6l (FXYD domain containing ion transport regulator 6 like)
- fxyd7 (FXYD domain containing ion transport regulator 7)

Further genes annotated to more specific terms (53):
- kcne4 (potassium voltage-gated channel subfamily E regulatory subunit 4)
- kcnb2b (potassium voltage-gated channel subfamily B member 2b)
- kcnip1b (potassium voltage-gated channel interacting protein 1b)
- si:ch211-195b13.1 (si:ch211-195b13.1)
- bsnd (barttin CLCNK type accessory subunit beta)
- kcnmb3 (potassium calcium-activated channel subfamily M regulatory beta subunit 3)
- si:dkey-43k4.5 (si:dkey-43k4.5)
- stim1b (stromal interaction molecule 1b)
- kcnv2a (potassium voltage-gated channel modifier subfamily V member 2a)
- kcng4b (potassium voltage-gated channel modifier subfamily G member 4b)
- kcnab2b (potassium voltage-gated channel subfamily A regulatory beta subunit 2b)
- kcng4a (potassium voltage-gated channel modifier subfamily G member 4a)
- kcnip3a (potassium voltage-gated channel interacting protein 3a)
- stac (SH3 and cysteine rich domain)
- kcnb2a (potassium voltage-gated channel subfamily B member 2a)
- scn3b (sodium channel, voltage-gated, type III, beta)
- slc30a1b (solute carrier family 30 member 1b)
- cacng1b (calcium voltage-gated channel auxiliary subunit gamma 1b)
- cacng6b (calcium voltage-gated channel auxiliary subunit gamma 6b)
- rangrf (RAN guanine nucleotide release factor)
- kcnv1 (potassium voltage-gated channel modifier subfamily V member 1)
- cabp1a (calcium binding protein 1a)
- cabp2a (calcium binding protein 2a)
- cabp2b (calcium binding protein 2b)
- kcng2 (potassium voltage-gated channel modifier subfamily G member 2)
- rrad (Ras-related associated with diabetes)
- kcnip2 (potassium voltage-gated channel interacting protein 2)
- kcng3 (potassium voltage-gated channel modifier subfamily G member 3)
- stac3 (SH3 and cysteine rich domain 3)
- nedd4l (NEDD4 like E3 ubiquitin protein ligase)
- kcnb1 (potassium voltage-gated channel subfamily B member 1)
- sgk1 (serum/glucocorticoid regulated kinase 1)
- kcnip4b (potassium voltage-gated channel interacting protein 4b)
- wnk4a (WNK lysine deficient protein kinase 4a)
- fgf12a (fibroblast growth factor 12a)
- fgf11b (fibroblast growth factor 11b)
- slc30a1a (solute carrier family 30 member 1a)
- stim2b (stromal interaction molecule 2b)
- cabp5a (calcium binding protein 5a)
- tmem168a (transmembrane protein 168a)
- sgk2b (serum/glucocorticoid regulated kinase 2b)
- si:rp71-39b20.4 (si:rp71-39b20.4)
- stom (stomatin)
- cabp4 (calcium binding protein 4)
- dpp6b (dipeptidyl peptidase like 6b)
- fgf13b (fibroblast growth factor 13b)
- stim1a (stromal interaction molecule 1a)
- kcnf1b (potassium voltage-gated channel modifier subfamily F member 1b)
- s100p (S100 calcium binding protein P)
- dpp6a (dipeptidyl peptidase like 6a)
- fgf12b (fibroblast growth factor 12b)
- stim2a (tromal interaction molecule 2a)
- wnk3 (WNK lysine deficient protein kinase 3)
